pkhd1
Homo sapiens, Harmonizome dataset GeneRIF Biological Term Annotations

polycystic kidney and hepatic disease 1 (autosomal recessive). The protein encoded by this gene is predicted to have a single transmembrane (TM)-spanning domain and multiple copies of an immunoglobulin-like plexin-transcription-factor domain. Alternative splicing results in two transcript variants encoding different isoforms. Other alternatively spliced transcripts have been described, but the full length sequences have not been determined. Several of these transcripts are predicted to encode truncated products which lack the TM and may be secreted. Mutations in this gene cause autosomal recessive polycystic kidney disease, also known as polycystic kidney and hepatic disease-1. [provided by RefSeq, Jul 2008] (NCBI Entrez Gene Database, 5314)

Set type: biological term
Association: gene-biological term associations from literature-supported statements describing functions of genes
Measurement: association by literature curation

Genes (3):
HNF1B, PKD1, PKHD1
